# pancreas disease

Organism: Danio rerio
Source: Alliance of Genome Resources disease annotations
Further genes annotated only to more specific terms: 819
Evidence codes: IEA electronic annotation

An endocrine system disease that is located in the pancreas.

Associated genes (6):
- mslna (mesothelin a): implicated via orthology, IEA based on MSLN (Hsa)
- hnf1bb (HNF1 homeobox Bb): implicated via orthology, IEA based on HNF1B (Hsa)
- il1b (interleukin 1, beta): marker via orthology, IEA based on IL1B (Hsa)
- mslnb (mesothelin b): implicated via orthology, IEA based on MSLN (Hsa)
- hnf1ba (HNF1 homeobox Ba): implicated via orthology, IEA based on HNF1B (Hsa)
- gip (gastric inhibitory polypeptide): marker via orthology, IEA based on Gip (Rno)

Identifier: DOID:26
Synonyms: pancreatic disease; pancreatic diseases
Parent terms: is a endocrine system disease; is a gastrointestinal system disease
Child terms with annotated genes: pancreatic agenesis (3); renal-hepatic-pancreatic dysplasia (2); annular pancreas (3); neurohypophyseal diabetes insipidus (2); exocrine pancreatic insufficiency (14); opisthorchiasis (1); endocrine pancreas disease (258); cystic fibrosis (121); pancreatitis (183); Pancreatic Neoplasms (387); Pancreatic Cyst (1)
